Gene group: Ras association domain family (RASSF)
Species: Homo sapiens
Database: HGNC gene groups
Description: References: PMID:24607545.
Identifier: HGNC group 1198

Members (10):
- RASSF4 (Ras association domain family member 4)
- RASSF9 (Ras association domain family member 9)
- RASSF2 (Ras association domain family member 2)
- RASSF5 (Ras association domain family member 5)
- RASSF6 (Ras association domain family member 6)
- RASSF1 (Ras association domain family member 1)
- RASSF3 (Ras association domain family member 3)
- RASSF10 (Ras association domain family member 10)
- RASSF7 (Ras association domain family member 7)
- RASSF8 (Ras association domain family member 8)
